NMT2 (Homo sapiens): relations recorded in curated interaction databases

NMT2 interacts with ACBD6 (IntAct/BioGRID) [PMID 26621918, 32296183, 33961781]; AIFM2 (BioGRID) [PMID 33961781]; AIFM3 (IntAct/BioGRID) [PMID 28514442, 33961781]; ANGPTL4 (IntAct/BioGRID) [PMID 28514442, 33961781]; ANXA13 (BioGRID) [PMID 33961781]; ANXA4 (IntAct/BioGRID) [PMID 21900206]; ANXA7 (IntAct/BioGRID) [PMID 21900206]; APP (BioGRID) [PMID 21832049]; ARF6 (BioGRID) [PMID 33961781]; ARL11 (BioGRID) [PMID 33961781]; ARMC3 (BioGRID) [PMID 33961781]; ASB6 (IntAct/BioGRID) [PMID 28514442, 33961781]; BCL2 (IntAct/BioGRID/HPRD) [PMID 16530191]; BRD2 (BioGRID) [PMID 36736316]; BRD7 (BioGRID) [PMID 30940648]; BTF3 (IntAct/BioGRID) [PMID 32296183]; CADM4 (BioGRID) [PMID 33961781]; CASP3 (IntAct/HPRD) [PMID 16530191, 23150525]; CDK11A (BioGRID) [PMID 36736316]; CDK11B (BioGRID) [PMID 36736316]; CHURC1 (BioGRID) [PMID 33961781]; CIMAP1D (IntAct/BioGRID) [PMID 26186194, 28514442, 33961781]; CSNK2A1 (IntAct/BioGRID) [PMID 32707033, 35271311]; CSNK2A2 (BioGRID) [PMID 35271311]; CSNK2B (IntAct/BioGRID) [PMID 21900206, 35271311].
NMT2 interacts with CT45A5 (BioGRID) [PMID 33961781]; CYS1 (BioGRID) [PMID 33961781]; DEFB1 (IntAct/BioGRID) [PMID 28514442, 33961781]; DENND10 (IntAct/BioGRID) [PMID 28514442]; EP300 (BioGRID) [PMID 33742100]; ERICH5 (BioGRID) [PMID 33961781]; ESR1 (IntAct/BioGRID) [PMID 31527615]; FBXO17 (IntAct/BioGRID) [PMID 26186194, 28514442, 33961781]; GFOD1 (BioGRID) [PMID 26186194]; GPRC5C (IntAct/BioGRID) [PMID 28514442, 33961781]; H2AC4 (IntAct/BioGRID) [PMID 30021884]; H2AC8 (IntAct/BioGRID) [PMID 30021884]; HPCA (BioGRID) [PMID 33961781]; LINC02872 (BioGRID) [PMID 33961781]; LRATD1 (BioGRID) [PMID 33961781]; LRATD2 (IntAct/BioGRID) [PMID 26186194, 28514442, 33961781]; MARCKS (BioGRID) [PMID 34079125]; MARCKSL1 (IntAct/BioGRID) [PMID 28514442, 33961781]; MEAK7 (IntAct/BioGRID) [PMID 28514442, 33961781]; MGRN1 (BioGRID) [PMID 33961781]; MGST3 (IntAct/BioGRID) [PMID 28514442, 33961781]; MIIP (BioGRID) [PMID 33961781]; NCS1 (IntAct/BioGRID) [PMID 28514442, 33961781]; PEX19 (BioGRID) [PMID 33961781]; PHB1 (BioGRID) [PMID 27025967].
NMT2 interacts with PHETA2 (IntAct/BioGRID) [PMID 28514442]; PIAS4 (IntAct) [PMID 32814053]; PPP1CC (BioGRID) [PMID 21382349]; PRKCZ (IntAct/BioGRID) [PMID 21900206]; PRPS1 (IntAct/BioGRID) [PMID 26186194, 28514442, 33961781]; PRPS2 (IntAct/BioGRID) [PMID 26186194, 28514442, 33961781]; PSD2 (BioGRID) [PMID 33961781]; RBM11 (IntAct) [PMID 35914814]; RFTN2 (BioGRID) [PMID 33961781]; RP2 (BioGRID) [PMID 33961781]; S100A2 (BioGRID) [PMID 33961781]; SLC31A1 (BioGRID) [PMID 33961781]; SMN1 (IntAct/BioGRID) [PMID 21900206]; SMN2 (IntAct/BioGRID) [PMID 21900206]; SRC (IntAct) [PMID 26621918]; SWSAP1 (IntAct) [PMID 31665741]; TGFB1 (IntAct/BioGRID) [PMID 26186194, 28514442, 33961781]; TK1 (IntAct/BioGRID) [PMID 21900206]; TMED9 (IntAct/BioGRID) [PMID 21988832]; TP53 (IntAct/BioGRID/HPRD) [PMID 16530191]; TRIM67 (BioGRID) [PMID 36215168]; TUSC2 (BioGRID) [PMID 33961781]; VIRMA (BioGRID) [PMID 29507755]; ZNRF1 (IntAct/BioGRID) [PMID 26186194, 28514442, 33961781]; ZRANB1 (BioGRID) [PMID 35944360].